Organism: Homo sapiens
Source: Enrichr library GeneSigDB
Set type: gene signatures transcribed from tables of published papers
Resource: https://pubmed.ncbi.nlm.nih.gov/22110038/

Genes (14):
ACTB, BAG1, BCL2, CCNB1, CD68, CTSV, GAPDH, GRB7, GSTM1, MMP11, MYBL2, PGR, SCUBE2, TFRC

Gene list: 15591335-GeneList
Study: PMID:15591335
